Transcription factor: Ebf2 (early B cell factor 2) (part 3 of 5)
Species: Mus musculus
Database: UniBind robust binding sites
Method: ChIP-seq peaks with a well-placed motif match, within 1000 bases of a transcription start site; from most of the collection's experiments

Genes with a site, most supported first, continued:
Nrdc, Cdkn2c, Bend5, ENSMUSG00000028700, Lurap1, Ccdc17, C530005A16Rik, Prdx1, Mutyh, Toe1, ENSMUSG00000087807, Dmap1, St3gal3, Ptprf, AU022252, Foxo6, Nfyc, Zfp69, ENSMUSG00000087307, Ndufs5, Akirin1, Rragc, Gm12905, Sf3a3, Stk40,
AU040320, Ncdn, Gjb3, Zfp362, Ak2, Fndc5, Yars1, S100pbp, Tmem234, Eif3i, Ptp4a2, ENSMUSG00000085517, Fabp3, ENSMUSG00000073752, Sdc3, Gm12992, Gmeb1, Fam76a, Tent5b, Mtfr1l, Ldlrap1, Srrm1, Rcan3, Myom3, Srsf10,
Pnrc2, Gale, Asap3, Hnrnpr, Epha8, Pla2g2c, Ubxn10, Pla2g2d, Pla2g5, Tmco4, Mrto4, Emc1, Ubr4, Gm13031, Atp13a2, Crocc, Necap2, Spen, Plekhm2, Dnajc16, Vps13d, Cenps, Pgd, Ube4b, ENSMUSG00000064798,
ENSMUSG00000106221, Gm53001, Gm13091, Dnajc11, Tas1r1, Gpr153, Rnf207, Smim1, ENSMUSG00000081276, Tnfrsf14, Rer1, Morn1, Prkcz, Tmem52, Ankrd65, ENSMUSG00000098638, Ccnl2, Dvl1, Agrn, Plekhn1, Fam133b, Gm43017, Cdk14, Gtpbp10, Dbf4,
Slc25a40, Crot, ENSMUSG00000099209, Gm37153, Dmtf1, Grm3, Pclo, Sema3c, Rsbn1l, 5031425E22Rik, Kcnh2, Asic3, Slc4a2, ENSMUSG00000089475, Galnt11, ENSMUSG00000054116, Gm43141, Rnf32, Selenoi, Dpysl5, Mapre3, Agbl5, Khk, Gpn1, ENSMUSG00000107142,
Gm43809, Rbks, Babam2, Ctbp1, Uvssa, Fam53a, ENSMUSG00000097271, Cpz, Ppp2r2c, Slc2a9, Fbxl5, Gm43182, Gm42555, ENSMUSG00000105136, ENSMUSG00000029089, Kcnip4, Sod3, Arap2, ENSMUSG00000083100, C030018K13Rik, Wdr19, Lias, Rpl9, ENSMUSG00000107362, Pds5a,
Apbb2, Shisa3, ENSMUSG00000106947, Corin, Usp46, Gm42599, Pdgfra, Aasdh, Ppat, Paics, Utp3, ENSMUSG00000106917, 1700063O14Rik, Scarb2, ENSMUSG00000045238, Fgf5, Cfap299, Hnrnpd, 5430416N02Rik, ENSMUSG00000098711, ENSMUSG00000098793, Gm42690, Gm15777, Coq2, ENSMUSG00000087611,
Aff1, Klhl8, Dmp1, Gbp10, Zfp644, Gm28039, Cdc7, Btbd8, ENSMUSG00000072769, Tmem271rt, A430073D23Rik, Gm42778, Pitpnb, ENSMUSG00000099219, Gm27680, ENSMUSG00000105376, Tfip11, Myo18b, Grk3, Tmem119, Svop, Ung, Acacb, Myo1h, Fam222a,
Git2, Sppl3, Rpl37rt, Gcn1, Bicdl1, Gm14508, Hspb8, Taok3, Rfc5, Fbxo21, ENSMUSG00000088085, Med13l, Gm43785, Gm43052, Slc8b1, Drc10, Tpcn1, Rpl6, Gm26205, Atxn2, Sh2b3, Pptc7, P2rx4, Tmem120b, Gm38102,
Gm43133, Hcar2, Denr, Ogfod2, ENSMUSG00000085433, Arl6ip4, Pitpnm2os1, Rilpl2, ENSMUSG00000104932, Ran, Gm43019, Gm43188, Gm28616, Mir7228, ENSMUSG00000072573, Cldn3, Vps37d, Nsun5, Rhbdd2, Por, Gm16061, Tmem120a, Irs3, Sp110-ps2, Trappc14,
6330418K02Rik, Prkar1b, Tmem184a, Mrm2, Nudt1, ENSMUSG00000104978, Actb, Zfp316, BC030343, Ptcd1, Cpsf4, Gpr12, Pan3, Flt1, Gm15721, Uspl1, Mm2pr, Alox5ap, Medag, Gm43150, C1galt1, Ica1, Gpr85, Capza2, St7,
ENSMUSG00000098567, Wnt2, Cttnbp2, Gm30270, ENSMUSG00000106871, Zfp800, Smo, Tmem209, Ssmem1, Cpa2, Gm13844, Gm14540, Akr1b1, Tmem140, D630045J12Rik, Luc7l2, Slc37a3, Dennd2a, Braf, Tmem178b, ENSMUSG00000102622, Zyx, Arhgef5, Gm44731, Pdia4,
Zfp783, Zfp746, Zfp775, Gimap6, Gsdme, Nfe2l3, Skap2, Gm44077, 9130019P16Rik, Wipf3, Scrn1, Mindy4, Adcyap1r1, Nt5c3, Vmn1r4, Herc6, Abcg2, Herc3, Gprin3, Eif2ak3, Rnf103, Vamp8, Gm26640, Mrpl19, B230319C09Rik,
Dysf, Exoc6b, ENSMUSG00000072950, Emx1, Sfxn5, Gm44089, Tgfa, Gm28720, Gm43936, Asprv1, Gfpt1, Antxr1, Aplf, E230015B07Rik, Isy1, H1f10, Gm5577, ENSMUSG00000106591, Gm43999, Gm44178, Plxna1, Vmn1r45, Chst13, Cfap100, Aldh1l1,
Gm44123, Hdac11, Tmem43, ENSMUSG00000108574, 4930511E03Rik, Kbtbd8, ENSMUSG00000085413, Tafa4, Tmf1, Frmd4b, Mitf, Rybp, 1700049E22Rik, Rpl36-ps12, Arl8b, Edem1, Gm44193, Thumpd3, Gm43868, Setd5, Gt(ROSA)26Sor, Cpne9, Gm43935, Ogg1, Gm15492,
Gm43928, Pparg, Efcab12, Tmcc1, Zfp248, Cacna1c, Adipor2, Atp6v1e1, Usp18, Slc6a13, Necap1, Pex5, C1ra, Ptpn6, Spsb2, Tpi1, Cdca3, Usp5, Tapbpl, Gm24175, Gm44259, ENSMUSG00000056771, Magohb, Gm44958, Etv6,
Dusp16, Apold1, Gprc5a, Hebp1, Gm36582, Emp1, Atf7ip, Ldhb, ENSMUSG00000107839, C2cd5, Gm31108, ENSMUSG00000086863, Gm43909, ENSMUSG00000085414, Klhl42, Pthlh, Gm15763, ENSMUSG00000070995, Cacng7, Tfpt, Prpf31, Tsen34, Mboat7, Ttyh1, 9430041J12Rik,
Cdc42ep5, Tnnt1, Ppp6r1, Gm44878, U2af2, Gm45133, Epn1, Zfp773, Zfp418, ENSMUSG00000098900, ENSMUSG00000110105, Selenow, Gm29443, Strn4, Fkrp, Ppp5c, Irf2bp1, Sympk, Dmwd, Dmpk, Gm44698, Klc3, Exoc3l2, Relb, Bcam,
Gm26600, Bcl3, Pvr, ENSMUSG00000090075, Zfp94, Irgq, Gm53033, Arhgef1, ENSMUSG00000108523, ENSMUSG00000108503, Ceacam1, B9d2, Tgfb1, Ltbp4, Zfp59, Zfp780b, Samd4b, Fbxo17, Sirt2, Rinl, Psmd8, Gm44632, Zfp568, Zfp82, Kmt2b,
Mir3569, Usf2, ENSMUSG00000097750, Fxyd5, Fxyd7, Gm10640, Cebpg, ENSMUSG00000108333, Cebpa, Gm45091, ENSMUSG00000108575, Ankrd27, Rgs9bp, Gm28514, Tshz3, ENSMUSG00000101153, AW146154, Gm20449, Zfp175, Napsa, Gm18256, Myh14, Nosip, Prrg2, Pih1d1,
Aldh16a1, Ppfia3, Mtag2, Gm45619, Bax, Nucb1, Kdelr1, Emp3, Nomo1, Abcc8, Gtf2h1, Hps5, E2f8, Gm2788, Gm37613, Gas2, Cyfip1, Herc2, Gm34121, Mir344b, Pcsk6, Gm20684, Snrpa1, Gm44946, Gm37620,
ENSMUSG00000087896, ENSMUSG00000108390, Aen, Hapln3, ENSMUSG00000089453, Plin1, Ap3s2, ENSMUSG00000097699, Arpin, Gm45206, Ttll13, Prc1, Fes, Crtc3, Cpeb1, ENSMUSG00000109401, Ramac, Btbd1, ENSMUSG00000108861, Gm6230, Rab38, Prss23, Eed, E230029C05Rik, Picalm,
Gm45200, Fam181b, ENSMUSG00000054061, Tenm4, Usp35, Kctd21, Myo7a, Omp, Gm45188, Rnf169, Pgm2l1, Gm34821, P4ha3, Ppme1, C2cd3, P2ry6, Mir139, Clpb, Numa1, Olfm5, Mrpl17, Stk33, 1700095J03Rik, Ampd3, Irag1,
Ctr9, Gm45355, Rras2, Gm45017, Coq7, ENSMUSG00000109404, Rexo5, Eri2, Uqcrc2, Gm45112, Polr3e, ENSMUSG00000053081, Usp31, Sbk1, Nfatc2ip, Sh2b1, Atxn2l, Nupr1, Sult1a1, Mapk3, Tlcd3b, Gm44856, Cdipt, Cdiptos, Maz,
Zfp747, Fbrs, Srcap, Gm39090, Fbxl19, Bckdk, Cpxm2, Gm15677, Fam53b, Zranb1, Uros, Bccip, Gm16201, Or12j5, Pgghg, Rnh1, Hras, Lrrc56, Mir210, Drd4, Slc25a22, Pidd1, Pnpla2, Cracr2b, Tspan4,
Muc5b, Tnnt3, Osbpl5, Ppfia1, Gm44930, ENSMUSG00000103394, Saxo5, Zfp358, Snapc2, Ctxn1, Timm44, Ccl25, Elavl1, Abhd13, Lig4, ENSMUSG00000109258, Naxd, Tex29, Cul4a, Pcid2, Tfdp1, ENSMUSG00000084945, Arhgef10, Xkr5, Atp7b,
Alg11, Nek3, ENSMUSG00000097042, Plat, Gins4, ENSMUSG00000110148, Plekha2, Mir8108, Tacc1, 5430421F17Rik, Letm2, ENSMUSG00000043794, Hgsnat, Rnf170, Hook3, ENSMUSG00000110222, Erlin2, Adrb3, ENSMUSG00000109674, Rbpms, Leprotl1, ENSMUSG00000109773, Prag1, Gm38414, Dlc1,
AI429214, Zdhhc2, Slc7a2, Asah1, Tlr3, Gm45542, Gm45479, Ing2, ENSMUSG00000074357, Spcs3, Wdr17, ENSMUSG00000110289, Mfap3l, ENSMUSG00000109930, Gm45650, Klhl2, Sh2d4a, Tssk6, Yjefn3, Crlf1, Rex1bd, Ssbp4, Rab3a, Ifi30, ENSMUSG00000110575,
Mast3, Arrdc2, Ocel1, Ankle1, Mrpl34, Colgalt1, B3gnt3, Med26, Mmaa, ENSMUSG00000097174, Scoc, Rfx1, C330011M18Rik, Gm37352, Cacna1a, G430095P16Rik, Nfix, Mast1, N4bp1, Gm19935, Rbl2, Gm28516, Gm45336, Gnao1, Nup93,
Nlrc5, Mmp15, ENSMUSG00000110489, Got2, 1600027J07Rik, Bean1, Cmtm4, Dync1li2, ENSMUSG00000110630, Rrad, Gm33023, Phaf1, Atp6v0d1, ENSMUSG00000104168, Agrp, Gfod2, Cdh3, Cog8, Nip7, ENSMUSG00000110613, Gm38042, Dhodh, Atxn1l, Phlpp2, Gm17344,
Chst4, Glg1, Gm45712, Wdr59, Tmem170, 1700030J22Rik, Osgin1, Mbtps1, Kcng4, Cotl1, A330074K22Rik, Gm26971, 1700016A09Rik, Cox4i1, Emc8, Gm27021, Gm37609, Gm37497, Zc3h18, Snai3, Cbfa2t3, 2810013P06Rik, Gm45866, Rab4a, Ccsap,
Galnt2, ENSMUSG00000089745, 2310022B05Rik, ENSMUSG00000090118, Egln1, Disc1, Map10, Ntpcr, Itgb1, Mir5618, Maml2, Fam76b, Sesn3, Endod1, Fut4, Panx1, Naalad2, Mir199a-1, Smarca4, Spc24, Kank2, Epor, Acp5, Zfp809, Anln,
Acad8, Thyn1, Adamts15, Zbtb44, ENSMUSG00000111673, Fez1, Robo3, Or8g54, Gramd1b, Clmp, Gm16096, Gm48710, Gm48814, ENSMUSG00000111511, A030010E16Rik, C1qtnf5, Cenatac, Cxcr5, Gm47231, Treh, BC049987, Kmt2a, ENSMUSG00000110773, Atp5mg, Smim35,
Pcsk7, Rnf214, 2900052N01Rik, Ttc12, 2310030G06Rik, Ddx10, Skic8, Ireb2, Gm47887, Ube2q2, Scaper, Gm7435, Commd4, Clk3, Islr, Islr2, Stoml1, Insyn1, Neo1, Hexa, Myo9a, Senp8, Gm49334, ENSMUSG00000095956, ENSMUSG00000052143,
I730028E13Rik, ENSMUSG00000111033, Kif23, Coro2b, Rpl4, Zwilch, Dis3l, Csnk1g1, Trip4, Snx1, Usp3, Gm10646, Ice2, ENSMUSG00000104432, Nedd4, Prtg, ENSMUSG00000084426, Atosa, Myo5a, Myo5c, Tmod2, Scg3, Lrrc1, ENSMUSG00000099094, Gclc,
Cd109, Senp6, ENSMUSG00000111820, Tent5a, Ibtk, ENSMUSG00000103715, Gm22830, Nt5e, Ankrd34c, Ctsh, Adamts7, Plscr4, B430319G15Rik, Dipk2a, Chst2, Gm37805, U2surp, Gm28424, ENSMUSG00000101615, Pik3cb, Dbr1, Dzip1l, Gm7364, Cep63, Anapc13,
Gm5627, Cdv3, Rad54l2, Dcaf1, Sema3b, Inka1, ENSMUSG00000088955, Klhdc8b, Ccdc71, Qrich1, Ndufaf3, ENSMUSG00000103103, Arih2, Ip6k2, Nckipsd, Col7a1, Pth1r, Als2cl, Tmie, Ccrl2, Rp31-ps19, Ubp1, Gm45897, Plcd1, Acvr2b,
Rpl14, Zbtb47, ENSMUSG00000097820, Gask1a, Snrk, Tmem158, Sacm1l, Kcnd1, Bcor, Usp9x, Rbm10, Timp1, Zdhhc9, Rap2c, Gpc4, Mir503hg, Mir351, Fmr1, ENSMUSG00000098736, Prrg3, Gabre, Mir2137, Mir718, Fam50a, Lage3,
Pls3, Pcyt1b, Klhl15, Eda, Med12, Ogt, Chic1, Jpx, ENSMUSG00000099189, Gm14874, ENSMUSG00000083210, Pcdh11x, Diaph2, Mir7093, Col4a6, Acsl4, Tmem164, Chrdl1, Lhfpl1, Ribc1, Smc1a, Kantr, Cdkl5, Nhs, Rbbp7,
Gpm6b, Ofd1, Trappc2, Arhgap6, Gm37363, Gm37329, Sox17, Gm37587, Gm2053, Mrpl15, Tcea1, Gm16041, ENSMUSG00000102706, Sntg1, Gm29520, Vcpip1, Gm39590, Prdm14, Lactb2, Kcnb2, Terf1, Stau2, ENSMUSG00000104133, Jph1, Gdap1,
Crispld1, Gm16070, Gm45784, Gm28756, ENSMUSG00000084668, ENSMUSG00000089914, Gm7094, ENSMUSG00000099343, Gm36949, Adgrb3, Gm9884, Spata31e2, Phf3, Ptp4a1, Khdrbs2, Gm37067, Bend6, Imp4, Vma22, ENSMUSG00000100280, Amer3, ENSMUSG00000045815, Arhgef4, Smim39, Gm38336,
Fam168b, Gm37068, Gm28415, ENSMUSG00000102202, Uggt1, Kansl3, Cnnm4, Gm38033, Gm42417, ENSMUSG00000077939, Cox5b, Actr1b, Gm33533, Lipt1, Gm16151, Aff3, ENSMUSG00000103531, Lonrf2, Chst10, Npas2, Gm37265, Tbc1d8, Rnf149, 1700066B17Rik, Map4k4,
Slc9a2, Gm29664, Pou3f3, ENSMUSG00000060424, Gm20646, ENSMUSG00000097063, Gpr45, Gm29041, Col5a2, Gm8307, Wdr75, Gm28151, Tmeff2, Nabp1, Nemp2, Gm29670, Mfsd6, Akap19, Osgepl1, Gm36955, 4930444A19Rik, Coq10b, ENSMUSG00000103030, Hspd1, Hspe1,
Plcl1, BC055402, ENSMUSG00000101129, 1700066M21Rik, 4930558J18Rik, Orc2, Gm15834, Gm20257, ENSMUSG00000099719, ENSMUSG00000099752, Gm25502, Mpp4, Als2, Cdk15, Fzd7, 1700122D07Rik, Sumo1, Raph1, ENSMUSG00000103215, ENSMUSG00000101188, ENSMUSG00000102549, ENSMUSG00000100811, Gm24942, Platr12, Cmklr2,
Zdbf2, ENSMUSG00000087561, ENSMUSG00000092705, Adam23, Mir6899, Creb1, Mettl21a, Gm28982, ENSMUSG00000100437, Rpl31-ps24, Unc80, Gm38162, Gm16076, ENSMUSG00000101387, Ikzf2, Bard1, Atic, ENSMUSG00000099707, Gm28818, Xrcc5, Igfbp2, ENSMUSG00000088666, Gpbar1, Tmbim1, Gm37931,
Slc11a1, Ctdsp1, Vil1, Cnot9, Usp37, Plcd4, ENSMUSG00000098351, Wnt10a, Cdk5r2, Fev, Dnajb2, Gm28294, Resp18, Des, Gm15179, Obsl1, Inha, Stk11ip, Slc4a3, Rnf228, ENSMUSG00000099364, Acsl3, Utp14b, Gm29187, ENSMUSG00000104497,
Mrpl44, Serpine2, Ccdc195, Nyap2, Gm37210, Rhbdd1, Mff, ENSMUSG00000097564, Tm4sf20, Gm28942, Gm47955, Slc19a3, ENSMUSG00000104423, Ccl20, Pid1, Dner, Mir5126, Trip12, Fbxo36, Itm2c, 4933407L21Rik, Gm37914, ENSMUSG00000087538, B3gnt7, Gm28626,
ENSMUSG00000091806, Nucleolin, ENSMUSG00000073627, Nmur1, Tex44, Nppc, Gm37447, Akp-ps1, Chrnd, Gigyf2, Ngef, Inpp5d, Sag, Ugt1a7c, Gm15373, Gm15368, Arl4c, Gm5259, ENSMUSG00000101662, LOC102637806, ENSMUSG00000098368, Cops8, Gm9991, ENSMUSG00000103978, Rab17,
Erfe, Ilkap, Hes6, Or9s13, ENSMUSG00000101995, Dusp28, Gpr35, Kif1a, Farp2, Fam174a, Panct2, B230216N24Rik, Gm29013, Gm17634, ENSMUSG00000067017, Relch, Pign, Tnfrsf11a, ENSMUSG00000089206, Zcchc2, Gm7160, Vps4b, Gm18552, Gm37934, ENSMUSG00000097648,
Gm24030, Clasp1, Gli2, Ptpn4, Dbi, 3110009E18Rik, C1ql2, En1, Insig2, Gm37174, Ddx18, Gm37920, Dpp10, Lypd1, Nckap5, Tmem163, Ccnt2, 2900009J06Rik, Zranb3, R3hdm1, Yod1, Rassf5, Gm28914, Rab7b, Pm20d1,
Rab29, Elk4, Slc60a1, Cdk18, Gm29629, Mir135b, Lemd1, Nuak2, Gm15849, Lrrn2, Pik3c2b, ENSMUSG00000101102, Etnk2, Sox13, Snrpe, ENSMUSG00000103166, Optc, Gm15851, Mybph, Myog, Ppfia4, Tmem183a, Cyb5r1, ENSMUSG00000096712, Kdm5b,
Syt2, Gm26783, Ppp1r12b, Lgr6, Elf3, Nav1, ENSMUSG00000054412, Csrp1, Pkp1, Tmem9, Ascl5, Gm37014, Gm37552, Gm26781, Gpr25, Ddx59, 9230116N13Rik, Gm37799, ENSMUSG00000102738, Gm37632, ENSMUSG00000088564, ENSMUSG00000099656, Nek7, Lhx9, 2310009B15Rik,
Kcnt2, Gm25663, Prg4, Gm37671, Rnf2, ENSMUSG00000103238, Gm29072, ENSMUSG00000100357, ENSMUSG00000079138, Gm29529, Teddm2, Mir8114, BC034090, Gm37622, Cep350, ENSMUSG00000102833, Fam163a, Nphs2, Gm37648, Abl2, Ralgps2, ENSMUSG00000101905, Cryzl2, Sec16b, Brinp2,
Gm37731, ENSMUSG00000073528, Tnr, Tnn, Mrps14, Cacybp, 4933417C20Rik, Rc3h1, Cenpl, Dars2, Ankrd45, Prdx6, Mettl13, Vamp4, Gm37644, Prrx1, Scyl3, Selp, F5, Gm16548, Slc19a2, Atp1b1, Gm26685, Gm37184, Dpt,
Gm37864, ENSMUSG00000105249, ENSMUSG00000103242, Creg1, Fam78b, Gm16701, Mgst3, Lrrc52, ENSMUSG00000103463, Uap1, Gm37748, Uhmk1, 4930500M09Rik, Gm6345, Sh2d1b1, Fcrlb, Pcp4l1, B4galt3, Usp21, Arhgap30, Tstd1, Slamf1, Nhlh1, Pea15a, Igsf8,
Kcnj10, Gm37145, ENSMUSG00000104351, Cfap45, Crp, Or10j2, Cadm3, Rgs7, Fh1, Pld5, Gm38101, Gm17966, Gm37306, Adss2, 4930527J03Rik, Kif26b, Gm16564, Tfb2m, Cnst, Sccpdh, Kif28, Itpkb, ENSMUSG00000055676, Stum, Parp1,
Mixl1, Ephx1, Gm17967, Gm37406, Cnih4, Cnih3, Lbr, Capn2, ENSMUSG00000094807, Mia3, Gm38358, ENSMUSG00000103478, ENSMUSG00000103942, Rab3gap2, 9630028B13Rik, Gm2061, Lyplal1, Gm37272, Gm26169, Tgfb2, Gm29491, Rrp15, ENSMUSG00000097784, Gm19058, Spata17,
Ush2a, ENSMUSG00000102248, Gm38245, Vash2, Gm31373, Flvcr1, ENSMUSG00000097845, Atf3, Gm37168, Nenf, Gm2272, Rd3, Rcor3, Kcnh1, A130010J15Rik, Gm38118, Camk1g, 4930503O07Rik, Plxna2, ENSMUSG00000103776, Gm37334, A330023F24Rik, Gm37027, Ppp1r14c, ENSMUSG00000080655,
Ipcef1, Gm21321, Gm30906, Gm48744, Gm6150, 4930598N05Rik, Gm31904, ENSMUSG00000089023, Gm48724, Zc2hc1b, Gm24343, Gm48844, Gm40603, Gje1, ENSMUSG00000019865, B230364G03Rik, Gm47760, Txlnb, Gm20655, Abracl, Ccdc28a, ENSMUSG00000096977, Arfgef3, Gm32926, Il20ra,
Bclaf1, ENSMUSG00000069713, Ahi1, Myb, ENSMUSG00000097352, Raet1d, Tbpl1, LOC139637970, Eya4, Slc18b1, Taar6, Taar7e, Moxd1, ENSMUSG00000087400, Enpp1, Arg1, ENSMUSG00000112758, ENSMUSG00000111950, Lama2, Rspo3, Gm48215, Hint3, Gm48862, Trdn, Clvs2,
Gm15939, Zup1, Rwdd1, Gm48045, Calhm5, Col10a1, Hs3st5, Gm31378, ENSMUSG00000111055, Traf3ip2, Rev3l, Traf3ip2os1, Gm48839, Wasf1, Cdc40, Gpr6, Mical1, Cep57l1, Armc2, 1700016J18Rik, ENSMUSG00000085666, Foxo3, Nr2e1, Ostm1, Scml4,
ENSMUSG00000111171, Gm29245, Bend3, Cd24a, Atg5, Gm48065, Gm47389, Popdc1, Gpx4-ps2, Gm47023, Gm48130, Sim1, Gm18513, Nepn, Gm20597, Gm47917, Gja1, Pkib, LOC100504180, Lims1, Gm23223, Mcu, ENSMUSG00000071280, Micu1, Dnajb12,
Spock2, Psap, Gm17455, Unc5b, Pcbd1, Adamts14, Pald1, D830039M14Rik, Gm47594, Npffr1, Tysnd1, Col13a1, Gm47919, Fam241b, Neurog3, Hk1, Hk1os, Supv3l1, 4930507D05Rik, Srgn, Ccar1, Gm49454, ENSMUSG00000112848, Gm47574, Gm29774,
Rtkn2, Gm47078, Tmem26, Gm33035, ENSMUSG00000037747, Gm48022, Gm20609, Ipmk, Gnaz, Adora2a, Gm5779, Upb1, Lrrc75b, Ggt1, Ggt5, ENSMUSG00000055872, Gstt1, Derl3, Prmt2, S100b, Dip2a, Mcm3ap, Ybey, Gm35721, Adarb1,
Gm18119, Tspear, Krtap12-1, Krtap10-21, Krtap10-29, Krtap10-4, Krtap10-10, Gm22394, Trpm2, Aire, Icosl, Rrp1, Pdxk, ENSMUSG00000055704, Hacl2, Slc1a6, Mier2, C2cd4c, Cimap1d, Cdc34, Gzmm, Bsg, Hcn2, Ptbp1, E130317F20Rik,
Kiss1r, Arhgap45, Mir6911, Plk5, Mex3d, Ap3d1, Amh, Lingo3, Lmnb2, ENSMUSG00000083808, Diras1, Gm16099, Map2k2, Pias4, ENSMUSG00000085779, Apba3, Tjp3, Cactin, Tbxa2r, Fzr1, Nfic, Celf5, Sirt6, Gm47560, Gm4799,
ENSMUSG00000090200, Gm40723, Appl2, Gm37908, Cry1, Gm47362, Gm47363, Prdm4, Rtcb, Fbxo7, ENSMUSG00000097692, Syn3, Gm16271, 1700113H08Rik, Ascl1, Gnptab, Gm48752, Arl1, Gm4925, Gas2l3, Actr6, Gm47591, ENSMUSG00000098526, ENSMUSG00000099307, Rmst,
Gm47993, Lta4h, Gm15963, Gm18391, Gm48657, Cep83, Cep83os, Plxnc1, Mrpl42, Mir3058, ENSMUSG00000112439, Gm47669, Gm24433, Eea1, 4930459C07Rik, Gm48555, Lum, 4930473O22Rik, Epyc, ENSMUSG00000079183, Atp2b1, Poc1b, Galnt4, Gm48768, Dusp6,
ENSMUSG00000112082, Gm34983, Cep290, Tmtc3, Alx1, Ppfia2, Pawr, ENSMUSG00000105768, Zdhhc17, Gm47866, Glipr1l1, Kcnc2, Gm47522, Tmem19, Thap2, Zfc3h1, Lgr5, Ptprr, Gm47625, Cnot2, Rab3ip, ENSMUSG00000112627, Best3, Yeats4, Gm48772,
Cpsf6, Gm32141, Cpm, Slc35e3, Nup107, Rap1b, Dyrk2, Gm47480, 4930477N07Rik, ENSMUSG00000111972, Grip1os2, Helb, Tmbim4, Gm38141, ENSMUSG00000112871, Tbc1d30, Rassf3, D930020B18Rik, Kics2, Mir6412, Gm36208, Mirlet7i, ENSMUSG00000112237, Mon2, Usp15,
ENSMUSG00000099088, Gm4129, ENSMUSG00000112208, Avil, Marchf9, Cdk4, Agap2, Slc26a10, Arhgef25, Pip4k2c, Stat6, Gm16229, ENSMUSG00000040195, Ackr5, Atp5f1b, ENSMUSG00000111947, Gls2, Apon, Stat2, Il23a, Cnpy2, Cs, Ankrd52, Slc39a5, Mir8105,
Myl6, Myl6b, Pa2g4, Tmem198b, Gdf11, Rdh5, Tmt1b, Or6c1, Or6c216, Or9k7, Pik3ip1, Inpp5j, ENSMUSG00000084310, Osbp2, Gal3st1, Sec14l3, Mtfp1, Sec14l2, Zmat5, Uqcr10, Cabp7, Ap1b1, Rasl10a, Gm11963, Xbp1,
Dbnl, Polm, Gck, Ykt6, Camk2b, Ppia, H2az2, Snora9, Snhg15, Tbrg4, Ramp3, Adcy1, Igfbp3, Hus1, Vwc2, Zpbp, Vstm2a, Egfr, Plek, Cnrip1, ENSMUSG00000103828, Gm16140, Gm12026, ENSMUSG00000085035, Rab1a,
Gm12034, Gm12037, Peli1, Gm12055, ENSMUSG00000085665, Bcl11a, ENSMUSG00000085167, 4933430M04Rik, Vrk2, ENSMUSG00000068314, Cfap36, Gm12092, Fem1al, Gm8098, Cimip6, ENSMUSG00000087474, Psme4, Bod1, Nsg2, Rhbdf1, Sh3pxd2b, Ubtd2, Efcab9, Fbxw11, ENSMUSG00000085676,
Smim23, Tlx3, ENSMUSG00000069913, ENSMUSG00000073052, ENSMUSG00000085240, Kcnip1, Kcnmb1, Spdl1, Slit3, Mir218-2, Wwc1, Gabrg2, Gabrb2, C1qtnf2, Ccnjl, Ttc1, Ublcp1, Rnf145, Gm38087, Nipal4, Cyfip2, Snord96a, Snord95, Gm12185, Tgtp1,
Btnl9, Or2y1f, Or2y1e, Flt4, ENSMUSG00000085564, Gm12200, ENSMUSG00000088205, Grm6, Zfp2, Prop1, Zfp354a, Col23a1, Jade2, Cdkl3, Ppp2ca, ENSMUSG00000093006, ENSMUSG00000108218, Fstl4, Hspa4, Aff4, Shroom1, Gm74490, Gm12212, Sowaha, ENSMUSG00000054450,
ENSMUSG00000085718, Gm12213, Irf1, Gm17334, Carinh, Slc22a5, Gm12224, Sparc, Atox1, Glra1, Gria1, Mfap3, Fam114a2, Gm24582, 2010001A14Rik, Sh3bp5l, Zfp672, Or2t43, Lypd8l, ENSMUSG00000088222, Cfap144, 2810021J22Rik, Rnf187, Trim11, 2310058D17Rik,
Obscn, Gjc2, Guk1, Wnt9a, 4930412M03Rik, Gid4, Llgl1, Flii, Dhrs7b, Kcnj12, Rps13-ps5, Sack1g, Slc5a10, Ulk2, ENSMUSG00000072847, Adora2b, Gm12276, Cenpv, ENSMUSG00000085748, Trpv2, Snord49b, Snord49a, 2410006H16Rik, ENSMUSG00000077457, Zfp286,
Tvp23b, ENSMUSG00000085532, 9630013K17Rik, Cox10, ENSMUSG00000087497, Hs3st3a1, Gm12293, Myocd, Map2k4, Pirt, ENSMUSG00000085926, Tmem220, Pik3r6, Mfsd6l, Ccdc42, Slc25a35, ENSMUSG00000072809, Tmem107, Vamp2, Hes7, Alox12b, Gucy2e, Gm22442, Tmem88, Dnah2,
Trp53, Senp3, Tnfsf13os, ENSMUSG00000081333, Zbtb4, Tnk1, Eif5a, Asgr1, Slc16a11, Slc16a13, Bcl6b, Mir195a, Mir497b, Mir497, Alox12, Zmynd15, Psmb6, Gm40193, Slc25a11, Rnf167, Spag7, Kif1c, Inca1, Zfp3, Smim48,
9230020A06Rik, Gm48818, Gm22927, Gm57849, Ube2g1, Ankfy1, Zzef1, Cyb5d2, Atp2a3, P2rx1, Camkk1, 4732414G09Rik, Itgae, Aspa, Rap1gap2, Mir6926, Hic1, Ovca2, Rtn4rl1, Rpa1, Smyd4, Rilp, ENSMUSG00000087059, Doc2b, Tlcd3a,
Trarg1, Coro6, Git1, Cryba1, Sez6, Phf12, Traf4, Nek8, Aldoc, Poldip2, Vma12, Nlk, Gm23219, Lyrm9, Wsb1, Nf1, AU040972, ENSMUSG00000070354, Evi2a, Gm24887, ENSMUSG00000084969, Tefm, Rhot1, Cdk5r1, C030013C21Rik,
5530401A14Rik, Asic2, Cct6b, Zfp830, Nle1, Unc45b, AA465934, Ap2b1, Wfdc21, Hnf1b, Ddx52, Acaca, Dhrs11, 4930502E09Rik, Usp32, Appbp2, Appbp2os, Ppm1d, Tbx2, 2610027K06Rik, ENSMUSG00000069785, Tubd1, Rps6kb1, Dhx40, Gdpd1,
Trim37, Gm11491, Ppm1e, Rad51c, Tex14, ENSMUSG00000096205, Hsf5, ENSMUSG00000084796, Gm11505, Mks1, 4930556N13Rik, Elobl, 2210409E12Rik, Nog, Ankfn1, Hlf, Cox11, Stxbp4, Kif2b, Ca10, Wfikkn2, Cacna1g, Spata20, Epn3, Xylt2,
Gm11542, Tac4, Nxph3, Ngfr, B4galnt2, Gm37179, ENSMUSG00000098425, Gm22423, Gm11535, Hoxb13, Gm11539, Hoxb6, Skap1, ENSMUSG00000087117, Cdk5rap3, D030028A08Rik, Gm11532, Scrn2, Kpnb1, Npepps, Gm11592, Srcin1, ENSMUSG00000085586, ENSMUSG00000093004, Mir6927,
Plxdc1, Arl5c, Cacnb1, Gm11629, Stac2, Cdk12, Neurod2, Mien1, Gm12352, Grb7, Psmd3, ENSMUSG00000085955, Thra, Rapgefl1, ENSMUSG00000077285, Gm11561, Eif1, ENSMUSG00000091478, Jup, Fkbp10, Klhl10, Nt5c3b, ENSMUSG00000099193, Odad4, Kcnh4,
Ghdc, Cavin1, Mir6928, Mlx, Retreg3, Tubg1, Coa3, Becn1, Rnd2, ENSMUSG00000065820, Rdm1, ENSMUSG00000065767, ENSMUSG00000064702, Meox1, Ppy, ENSMUSG00000084200, Asb16, Slc4a1, Mir6930, Gm25337, Gm11627, ENSMUSG00000086283, Meioc, ENSMUSG00000086162, Adam11,
Eftud2, Dnaaf19, 2410004I01Rik, Nmt1, Plcd3, Acbd4, Fmnl1, ENSMUSG00000085733, ENSMUSG00000110636, Lrrc37, Wnt9b, Wnt3, Nsf, ENSMUSG00000086222, Myl4, Efcab3, Tlk2, ENSMUSG00000099681, Marchf10, Kcnh6, Ftsj3, Psmc5, Cd79b, Icam2, Ern1,
Kpna2, Gm11715, Helz, ENSMUSG00000059706, Cacng5, Mir7223, Arsg, Slc16a6, ENSMUSG00000087393, Kcnj16, Sox9, Sstr2, Cpsf4l, Sdk2, ENSMUSG00000085844, Gm11691, ENSMUSG00000083769, Btbd17, Grin2c, Fads6, Ush1g, Otop2, Otop3, Cdr2l, Armc7,
Nt5c, ENSMUSG00000081376, Tsen54, Myo15b, Galk1, Cdk3, Evpl, Zacn-ps, ENSMUSG00000064588, Foxj1, Rnf157, Ubald2, Qrich2, Gm11739, Prpsap1, Sphk1, Sphkos, Ube2o, Rhbdf2, Snhg16, St6galnac1, Mxra7, Mfsd11, Srsf2, ENSMUSG00000086902,
Snhg20, Gm34418, Gm11733, Tmc6, Tmc8, 6030468B19Rik, Syngr2, Gm20708, ENSMUSG00000085434, ENSMUSG00000088119, Usp36, Timp2, Lgals3bp, Cant1, Rbfox3, Enpp7, Ccdc40, Tbc1d16, Eif4a3, Endov, A930037H05Rik, Gm11762, ENSMUSG00000088670, Gm11770, Bahcc1,
ENSMUSG00000085501, Pde6g, ENSMUSG00000084983, P4hb, Alyref, Anapc11, Pycr1, Aspscr1, Rac3, Hmga1b, Csnk1d, Gm11791, Narf, Zfp750, Kif3c, Gm48512, 1110002L01Rik, Pomc, Gm48001, Gm31938, Wdcp, ENSMUSG00000112404, Gdf7, Hs1bp3, Rhob,
Pum2, ENSMUSG00000042976, Matn3, Wdr35, ENSMUSG00000103287, Platr19, ENSMUSG00000097627, ENSMUSG00000066629, Mycn, Ddx1, Lratd1, Greb1, E2f6, Slc66a3, Gm48538, Kcnf1, Gm22748, Gm48667, Gm20535, Ywhaq, Gm4419, Klf11, ENSMUSG00000113587, Gm47713, 4930480M12Rik,
Gm29687, Cmpk2, 4933409F18Rik, ENSMUSG00000094002, Gm47860, ENSMUSG00000113616, ENSMUSG00000088937, ENSMUSG00000113544, Myt1l, 2310016D03Rik, Alkal2, Sh3yl1, Fam110c, Gm32443, Gm24613, ENSMUSG00000112567, Slc26a4, Gm48524, Bcap29, Dus4l, Cog5, Gpr22, Gm48809, 5430401H09Rik, Sypl1,
4933406C10Rik, Efcab10, Atxn7l1os2, Ferd3l, ENSMUSG00000114082, Gm48264, Gm25438, ENSMUSG00000105215, Gm34809, Scin, Lsmem1, Gm17056, Immp2l, ENSMUSG00000112795, Gm47096, Nrcam, Gm48182, Gm15902, Stxbp6, Gm48508, Gm36971, Coch, Ap4s1, Heatr5a, ENSMUSG00000112063,
ENSMUSG00000064489, Npas3, ENSMUSG00000113392, ENSMUSG00000096214, Snx6, Baz1a, Gm20403, Insm2, Brms1l, Gm5184, Gm25917, Gm19990, Sec23a, Gm527, Fkbp3, ENSMUSG00000113501, Gm47454, Gm47489, Klhdc1, Frmd6, ENSMUSG00000113900, Actr10, Psma3, Arid4a, 3110056K07Rik,
Timm9, 2700049A03Rik, ENSMUSG00000113878, 1700083H02Rik, Jkamp, L3hypdh, Rtn1, Lrrc9, ENSMUSG00000106138, 4930447C04Rik, Gm26709, Mnat1, Trmt5, Slc38a6, Gm48653, Gm33929, Hif1a, Kcnh5, Rhoj, Tex21, ENSMUSG00000112784, Plekhg3, Mir5135, AI463170, Sptb,
Fntb, Churc1, Gm35189, Atp6v1d, Eif2s1, Tmem229b, Plekhh1, Zfp36l1, Gm47765, Actn1, Dcaf5, Galnt16, Erh, Slc39a9, Gm26796, Ccdc177, Slc8a3, Adam21, Ttc9, ENSMUSG00000084705, ENSMUSG00000102029, Dpf3, Numb, Dnal1, Zfp410,
Gm47484, Vsx2, Abcd4, Vrtn, Ylpm1, Rps6kl1, Acyp1, Zc2hc1c, ENSMUSG00000113940, Gm805, Esrrb, ENSMUSG00000098423, Gm8504, ENSMUSG00000080443, Tmem63c, Gm15745, Ngb, Ism2, Adck1, Gm5655, 4930473H19Rik, Nrxn3, Gm47686, Gm23195, Gm8378,
Sel1l, ENSMUSG00000066389, Gm47998, Gm40893, Kcnk10, Ptpn21, Zc3h14, 4930474N09Rik, Gm20682, Gm47132, ENSMUSG00000112999, Gm48296, Gm48381, Gm48585, Dglucy, Gpr68, Ppp4r3a, D130020L05Rik, Tc2n, Slc24a4, Gm16339, Rin3, Chga, Gm28373, Gm21971,
Lyset, Moap1, Unc79, Prima1, Fam181a, Gm29508, Asb2, Gm45777, Gm28577, Serpina3f, Gm24334, Gsc, ENSMUSG00000114826, Glrx5, ENSMUSG00000113722, D430019H16Rik, Bdkrb1, Ak7, Gm32635, Gm17031, 4933406K04Rik, Gm16087, Gm2800, ENSMUSG00000113415, Bcl11b,
ENSMUSG00000097847, Eml1, Slc25a47, Begain, Dlk1, Meg3, ENSMUSG00000097451, ENSMUSG00000089517, Mir543, Mir666, Mir667, Mir487b, Mir381, Mirg, Gm34667, Ppp2r5c, Dync1h1, Gm35558, 1700001K19Rik, Wdr20, 6030440G07Rik, ENSMUSG00000097381, ENSMUSG00000097081, Gm266, Gm40578,
Gm48248, Gm15996, Gm19195, Ppp1r13b, 5033406O09Rik, Aspg, Kif26a, Tmem179, Cep170b, Mir6940, Cdca4, ENSMUSG00000113830, Jag2, Ighe, Vipr2, Esyt2, Gm48079, Ncapg2, D430020J02Rik, ENSMUSG00000099907, Rapgef5, ENSMUSG00000113633, Tmem196, Gdi2, Akr1c14,
Klf6, Gm47514, Gm28465, Wdr37, Gm48374, Idi1, Gm48574, Gtpbp4, Dip2c, Gm48888, Ryr2, Lyst, B3galnt2, Tbce, Hecw1, Amph, Sfrp4, Elmo1, Nkapl, H4c17, Zfp184, Gm11280, Vmn1r200, 4930557F10Rik, 4930586N03Rik,
ENSMUSG00000113440, H1f4, Hfe, H1f2, Slc17a1, Scgn, Gm11343, Ripor2, Aldh5a1, ENSMUSG00000086448, Mrs2, Nrsn1, Gm11352, 2610307P16Rik, A330102I10Rik, E2f3, Mboat1, Agtr1a, Gm29675, ENSMUSG00000087276, ENSMUSG00000113935, Serpinb1c, Gm11386, 1110046J04Rik, Ripk1,
Gm17084, Gm47076, Fam50b, Eci2, 4930529N20Rik, Ppp1r3g, ENSMUSG00000114746, ENSMUSG00000114851, ENSMUSG00000114708, ENSMUSG00000114297, ENSMUSG00000100932, Gm47732, Gm47753, Gm47754, Gm49350, Ssr1, Bmp6, Bloc1s5, Gm47400, Gm47509, ENSMUSG00000114491, Gm47039, Gm47041, Tfap2a, Gm47067,
ENSMUSG00000114723, Mak, Elovl2, Tmem170b, Gm10790, Sirt5, Nol7, ENSMUSG00000112983, Gm33630, Gm5083, Gm47781, ENSMUSG00000088189, Gm58342, Gm47448, Mylip, Stmnd1, Rbm24, Gm47523, Nup153, ENSMUSG00000114959, Gm36346, Ptpdc1, Wnk2, Susd3, Bicd2,
Tes3-ps, Gm17611, Fbxw17, Spin1, Nxnl2, S1pr3, Gadd45g, Auh, Msx2, ENSMUSG00000113329, Drd1, Gm48622, Simc1, Arl10, ENSMUSG00000080454, Cltb, Faf2, Sncb, Eif4e1b, Gm16249, Gm31188, 4930526F13Rik, Fgfr4, Grk6, Prr7
